Organism: Homo sapiens
Source: Harmonizome dataset ENCODE Transcription Factor Binding Site Profiles
Set type: transcription factor binding site profile
Association: gene-transcription factor binding site profile associations by binding of transcription factor near transcription start site of gene in cell line
Measurement: transcription factor DNA-binding by ChIP-seq

Genes (2162):
A2ML1, A4GALT, AAA1, AAAS, AADACL4, AADAT, AAK1, AAMDC, AAMP, AANAT, AARD, AARS2, AARSD1, AASDHPPT, AASS, AATF, ABCA1, ABCA15P, ABCA17P, ABCA2, ABCA3, ABCA7, ABCB10, ABCB6, ABCB7,
ABCB8, ABCB9, ABCC10, ABCC4, ABCC5, ABCD1, ABCD2, ABCD3, ABCD4, ABCE1, ABCF2, ABCG2, ABHD1, ABHD12, ABHD13, ABHD14A, ABHD14A-ACY1, ABHD14B, ABHD15, ABHD17C, ABHD18, ABHD3, ABHD4, ABHD5, ABHD6,
ABHD8, ABI1, ABLIM3, ABR, ABRACL, ABT1, ABTB2, ABTB3, ACAA1, ACACA, ACAD10, ACAD11, ACAD8, ACADM, ACADSB, ACADVL, ACAN, ACAP2, ACAP3, ACAT1, ACBD3, ACBD4, ACBD5, ACBD6, ACBD7,
ACCS, ACER2, ACER3, ACHE, ACIN1, ACKR3, ACO1, ACOT11, ACOT13, ACOT2, ACOT4, ACOT7, ACOX1, ACOX3, ACP1, ACP2, ACP6, ACRV1, ACSF2, ACSL3, ACSM1, ACSS1, ACSS2, ACTA2, ACTB,
ACTC1, ACTG1, ACTL10, ACTL6A, ACTN1, ACTN3, ACTR1A, ACTR1B, ACTR3, ACTR3B, ACTR6, ACTR8, ACVR1, ACVR1B, ACVR1C, ACVR2A, ACVR2B, ACY1, ACYP1, ACYP2, ADA, ADAM11, ADAM12, ADAM15, ADAM17,
ADAM23, ADAM32, ADAM9, ADAMTS1, ADAMTS10, ADAMTS12, ADAMTS14, ADAMTS15, ADAMTS16, ADAMTS17, ADAMTS19, ADAMTS2, ADAMTS3, ADAMTS4, ADAMTS5, ADAMTS6, ADAMTS7, ADAMTS8, ADAMTS9, ADAMTS9-AS2, ADAMTSL1, ADAMTSL2, ADAMTSL4, ADAMTSL5, ADAP1,
ADAT2, ADCK1, ADCK5, ADCY1, ADCY4, ADCY5, ADCY9, ADGRA2, ADGRA3, ADGRB2, ADGRB3, ADGRG2, ADGRG3, ADGRG6, ADHFE1, ADI1, ADIPOR1, ADIRF, ADISSP, ADK, ADM, ADM5, ADNP, ADO, ADORA1,
ADORA2B, ADPGK, ADPRM, ADPRS, ADRA1B, ADRA1D, ADRA2A, ADRA2B, ADRA2C, ADRB2, ADRB3, ADRM1, ADSL, ADSS1, ADSS2, AEBP1, AEN, AFF1, AFG3L2, AFMID, AFP, AFTPH, AGA, AGAP1, AGAP11,
AGAP3, AGBL3, AGBL5, AGFG1, AGGF1, AGMAT, AGO1, AGO2, AGPAT2, AGPAT5, AGPS, AGRN, AGTPBP1, AGTRAP, AHCTF1, AHCY, AHCYL1, AHI1, AHNAK, AHSA1, AHSA2P, AHSG, AIFM2, AIG1, AIMP2,
AIP, AIPL1, AIRIM, AJAP1, AJM1, AJUBA, AK3, AK5, AK9, AKAP1, AKAP12, AKAP5, AKAP8L, AKAP9, AKIP1, AKIRIN2, AKR1B1, AKR1B15, AKR1C2, AKR1E2, AKR7A2, AKR7A2P1, AKT1, AKT1S1, AKTIP,
ALAD, ALAS1, ALCAM, ALDH16A1, ALDH1A2, ALDH1B1, ALDH1L2, ALDH2, ALDH3A2, ALDH3B1, ALDH4A1, ALDH5A1, ALDH6A1, ALDH7A1, ALDH9A1, ALDOC, ALG10, ALG10B, ALG11, ALG13, ALG1L1P, ALG2, ALG3, ALG5, ALG6,
ALG8, ALG9, ALK, ALKBH1, ALKBH2, ALKBH3, ALKBH4, ALKBH5, ALKBH7, ALKBH8, ALMS1, ALOX12P2, ALOXE3, ALPL, ALS2, ALS2CL, ALX4, AMACR, AMD1, AMDHD1, AMER1, AMFR, AMIGO2, AMIGO3, AMMECR1L,
AMN1, AMOTL1, AMOTL2, AMPD3, AMZ1, AMZ2, ANAPC1, ANAPC10, ANAPC13, ANAPC15, ANAPC2, ANAPC4, ANAPC7, ANG, ANGEL1, ANGPT1, ANGPT2, ANGPTL2, ANGPTL4, ANGPTL5, ANK3, ANKAR, ANKFY1, ANKH, ANKHD1,
ANKHD1-EIF4EBP3, ANKIB1, ANKLE1, ANKLE2, ANKMY1, ANKMY2, ANKRD10, ANKRD11, ANKRD13B, ANKRD13C, ANKRD13D, ANKRD16, ANKRD17, ANKRD18A, ANKRD18B, ANKRD18DP, ANKRD19P, ANKRD2, ANKRD20A4P, ANKRD26, ANKRD30BL, ANKRD31, ANKRD34A, ANKRD36, ANKRD36B,
ANKRD37, ANKRD39, ANKRD40, ANKRD42, ANKRD44, ANKRD46, ANKRD49, ANKRD50, ANKRD52, ANKRD53, ANKRD54, ANKRD6, ANKRD63, ANKRD9, ANKS6, ANLN, ANO3, ANO6, ANP32B, ANP32E, ANPEP, ANTXR1, ANTXR2, ANXA11, ANXA2P2,
ANXA2R, ANXA3, ANXA4, ANXA5, ANXA6, ANXA7, AOC2, AOX1, AP1AR, AP1G2, AP1S2, AP1S3, AP2A1, AP2A2, AP2B1, AP2M1, AP2S1, AP3B1, AP3M1, AP3M2, AP3S1, AP3S2, AP4B1, AP4E1, AP5M1,
AP5S1, APAF1, APBA1, APBA2, APBA3, APBB1, APBB2, APC, APCDD1L, APH1B, API5, APIP, APLF, APLP2, APMAP, APOA1, APOA5, APOB, APOBEC1, APOBEC3B, APOBEC3C, APOBEC3F, APOE, APOL2, APOLD1,
APOM, APOO, APP, APPL1, APPL2, APRT, AQP11, AQP3, AQP6, AQP7, AQP7P1, AQR, ARAF, ARAP1, ARC, ARCN1, ARF1, ARF3, ARF4, ARF5, ARF6, ARFGAP2, ARFGEF1, ARFGEF2, ARFIP1,
ARFIP2, ARFRP1, ARG2, ARHGAP10, ARHGAP11B, ARHGAP12, ARHGAP17, ARHGAP19, ARHGAP19-SLIT1, ARHGAP21, ARHGAP22, ARHGAP24, ARHGAP26, ARHGAP27, ARHGAP29, ARHGAP4, ARHGAP40, ARHGAP42, ARHGAP5, ARHGAP5-AS1, ARHGDIA, ARHGEF1, ARHGEF10L, ARHGEF12, ARHGEF16,
ARHGEF17, ARHGEF18, ARHGEF2, ARHGEF3, ARHGEF37, ARHGEF39, ARHGEF40, ARID1A, ARID1B, ARID2, ARID4A, ARID4B, ARID5A, ARID5B, ARIH1, ARIH2, ARIH2OS, ARK2N, ARL10, ARL14EP, ARL15, ARL16, ARL2, ARL2-SNX15, ARL2BP,
ARL3, ARL4A, ARL4C, ARL5B, ARL5C, ARL6, ARL6IP1, ARL6IP4, ARL6IP6, ARL8B, ARMC1, ARMC10, ARMC12, ARMC5, ARMC6, ARMCX5, ARMCX5-GPRASP2, ARMCX6, ARMH1, ARMH4, ARPC1A, ARPC3, ARPC4, ARPC4-TTLL3, ARPC5,
ARPC5L, ARPP19, ARRB1, ARRB2, ARRDC1-AS1, ARRDC3, ARSA, ARSB, ARSI, ARSJ, ARSK, ART4, ARTN, ARV1, ASAH1, ASAH2B, ASAP1, ASAP2, ASAP3, ASB16-AS1, ASB3, ASB6, ASB7, ASB8, ASB9P1,
ASCL2, ASF1A, ASF1B, ASGR1, ASH1L, ASIC1, ASL, ASNS, ASNSD1, ASPHD1, ASTE1, ASTL, ASXL1, ASXL2, ATAD1, ATAD2, ATAD2B, ATAD3A, ATE1, ATF1, ATF2, ATF4, ATF6, ATF6B, ATF7IP,
ATG101, ATG12, ATG13, ATG16L1, ATG16L2, ATG2A, ATG3, ATG4C, ATG5, ATG7, ATIC, ATL1, ATL2, ATL3, ATM, ATMIN, ATN1, ATOH7, ATOH8, ATOX1, ATP10A, ATP10D, ATP11A, ATP11B, ATP13A1,
ATP1A1, ATP1A1-AS1, ATP1B1, ATP1B3, ATP2A1, ATP2A2, ATP2B4, ATP5F1A, ATP5F1B, ATP5F1D, ATP5F1E, ATP5IF1, ATP5MC1, ATP5MC2, ATP5MC3, ATP5ME, ATP5MG, ATP5MGL, ATP5MJ, ATP5PF, ATP5PO, ATP6V0A1, ATP6V0B, ATP6V0C, ATP6V0CP3,
ATP6V0D1, ATP6V0E1, ATP6V0E2, ATP6V1A, ATP6V1C1, ATP6V1D, ATP6V1F, ATP6V1G1, ATP6V1G2, ATP7A, ATP7B, ATP8A1, ATP8B2, ATP8B3, ATP9A, ATP9B, ATXN1, ATXN1L, ATXN2L, ATXN3, ATXN7L1, ATXN7L2, ATXN7L3, ATXN7L3B, AUH,
AURKAIP1, AVIL, AVPI1, AVPR1A, AVPR1B, AXDND1, AXIN1, AXIN2, AZGP1P1, AZI2, AZIN1, AZIN2, B2M, B3GALNT1, B3GALNT2, B3GALT4, B3GALT5-AS1, B3GALT6, B3GAT2, B3GAT3, B3GLCT, B3GNT2, B3GNT5, B3GNT7, B3GNT8,
B3GNT9, B4GALNT1, B4GALT1, B4GALT3, B4GALT4, B4GALT6, B4GALT7, BACC1, BACE1, BACE2, BACH2, BAG1, BAG2, BAG3, BAHD1, BAIAP2, BAIAP2L1, BAK1, BAMBI, BANF1, BANK1, BANP, BAP1, BARX2, BASP1,
BATF2, BATF3, BAX, BAZ1A, BAZ1B, BAZ2A, BAZ2B, BBIP1, BBOX1, BBS10, BBS12, BBS2, BBS5, BBS9, BCAM, BCAP29, BCAP31, BCAR3, BCAS4, BCAT1, BCAT2, BCDIN3D, BCKDHB, BCKDK, BCL11A,
BCL11B, BCL2, BCL2L1, BCL2L10, BCL2L11, BCL2L12, BCL2L13, BCL6B, BCL7C, BCL9L, BCLAF1, BCO2, BCR, BCRP2, BCS1L, BDH2, BDKRB1, BDNF, BDNF-AS, BDP1, BECN1, BEND3, BEND6, BEST4, BET1,
BGN, BHLHE40, BHLHE41, BHMT, BICC1, BICD1, BICD2, BICDL1, BICDL2, BICDL3P, BID, BIK, BIN1, BIN3, BIRC2, BIRC3, BIRC6, BIRC7, BIVM, BKGD, BLID, BLM, BLOC1S2, BLOC1S3, BLOC1S4,
BLOC1S5, BLOC1S5-TXNDC5, BLOC1S6, BLVRB, BMAL1, BMF, BMP1, BMP2K, BMPER, BMPR1A, BMPR1B, BMPR2, BMS1, BMS1P4, BNC2, BNIP1, BNIP2, BNIP3, BNIP3L, BOC, BOD1, BOD1L1, BOLA3, BOLA3-DT, BOLL,
BORCS6, BORCS7, BORCS7-ASMT, BPGM, BPHL, BPI, BPIFA2, BPTF, BRAF, BRAP, BRAT1, BRCA1, BRD1, BRD4, BRD7, BRD8, BRF2, BRI3BP, BRIX1, BRK1, BRME1, BRMS1, BRMS1L, BRPF1, BRPF3,
BRSK2, BRWD1, BRWD1-AS1, BRWD3, BSCL2, BSDC1, BTAF1, BTBD1, BTBD17, BTBD18, BTBD19, BTBD7, BTBD8, BTC, BTD, BTF3, BTG1, BTG2, BTG4, BTN2A1, BTN2A2, BTN2A3P, BTRC, BUD31, BYSL,
BZW1, BZW2, C10orf88, C10orf95, C11orf16, C11orf24, C11orf58, C11orf65, C11orf71, C11orf86, C11orf87, C12orf42, C12orf56, C12orf57, C12orf71, C14orf119, C14orf132, C15orf40, C15orf61, C16orf46, C16orf86, C16orf95, C17orf100, C17orf107, C17orf58,
C17orf75, C18orf54, C19orf12, C19orf44, C19orf48P, C19orf73, C1GALT1, C1orf115, C1orf122, C1orf174, C1orf21, C1orf216, C1orf220, C1orf35, C1orf50, C1orf52, C1orf54, C1orf56, C1orf94, C1QB, C1QBP, C1QC, C1QL1, C1QL3, C1QL4,
C1QTNF1, C1R, C1RL, C1RL-AS1, C1S, C20orf141, C20orf203, C20orf96, C21orf58, C22orf46P, C2CD3, C2CD4A, C2CD5, C2orf42, C2orf68, C3orf18, C3orf36, C3orf38, C3orf49, C3orf52, C3orf70, C3orf80, C4orf33, C4orf36, C4orf46,
C5orf15, C5orf22, C5orf24, C5orf34, C5orf63, C6orf120, C6orf132, C6orf89, C7orf25, C7orf57, C8G, C8orf33, C8orf44, C8orf44-SGK3, C8orf48, C8orf82, C9orf163, C9orf40, C9orf43, C9orf50, C9orf72, C9orf78, CA11, CA12, CA13,
CA14, CA2, CA9, CAAP1, CAB39, CAB39L, CABCOCO1, CABLES2, CABP1, CACHD1, CACNA1A, CACNA1C, CACNA1S, CACNA2D1, CACNB3, CACNG7, CACYBP, CAD, CADM1, CADM2, CADPS, CADPS2, CAGE1, CALB2, CALCB,
CALCOCO2, CALCRL, CALHM2, CALM2, CALR, CALR3, CAMK1D, CAMK2D, CAMK4, CAMKK1, CAMKK2, CAMKMT, CAMLG, CAMTA1, CAMTA2, CAND1, CANX, CAP1, CAPG, CAPN1, CAPN10, CAPN15, CAPN5, CAPN7, CAPNS1,
CAPRIN2, CAPSL, CAPZA2, CARD6, CARD8, CARD9, CARF, CARINH, CARM1, CARNMT1, CARS1, CARS2, CASC2, CASD1, CASK, CASKIN1, CASKIN2, CASP2, CASP3, CASP4, CASP6, CASP7, CASP8, CASP9, CAST,
CATIP, CATSPER4, CATSPERD, CATSPERG, CATSPERT, CAV1, CBFB, CBL, CBLL1, CBLN2, CBR4, CBS, CBX2, CBX3, CBX3P2, CBX4, CBX6, CBX8, CBY3, CC2D1A, CC2D1B, CC2D2B, CCBE1, CCDC102A, CCDC102B,
CCDC107, CCDC110, CCDC117, CCDC12, CCDC122, CCDC124, CCDC127, CCDC13, CCDC134, CCDC14, CCDC142, CCDC144BP, CCDC144CP, CCDC144NL, CCDC148, CCDC149, CCDC150, CCDC159, CCDC163, CCDC171, CCDC174, CCDC175, CCDC178, CCDC18, CCDC180,
CCDC184, CCDC24, CCDC25, CCDC28B, CCDC34, CCDC38, CCDC39, CCDC40, CCDC42, CCDC47, CCDC59, CCDC6, CCDC63, CCDC66, CCDC69, CCDC7, CCDC71L, CCDC73, CCDC77, CCDC8, CCDC80, CCDC82, CCDC83, CCDC85A, CCDC85B,
CCDC85C, CCDC87, CCDC88A, CCDC88C, CCDC90B, CCDC92, CCDC97, CCDC9B, CCER1, CCL1, CCL2, CCL27, CCM2, CCN1, CCN2, CCNA2, CCNB1, CCNC, CCND1, CCNDBP1, CCNE2, CCNF, CCNG2, CCNI2, CCNJ,
CCNK, CCNL1, CCNL2, CCNP, CCNT1, CCNT2, CCNYL1, CCP110, CCPG1, CCR1, CCR10, CCS, CCSAP, CCSER2, CCT2, CCT3, CCT4, CCT5, CCT6A, CCT6A2P, CCT6B, CCT7, CCT8, CCZ1, CCZ1B,
CD14, CD160, CD164, CD1B, CD209, CD24, CD248, CD274, CD276, CD2AP, CD300LG, CD302, CD38, CD46, CD47, CD55, CD58, CD6, CD63, CD72, CD80, CD82, CD83, CD8A, CDA,
CDADC1, CDAN1, CDC123, CDC14A, CDC14B, CDC20, CDC20B, CDC25B, CDC26, CDC27, CDC34, CDC37, CDC37L1, CDC40, CDC42BPA, CDC42BPG, CDC42EP1, CDC42EP2, CDC42EP4, CDC42SE1, CDC42SE2, CDC7, CDC73, CDCA3, CDCA5,
CDCA7, CDCA7L, CDCA8, CDH11, CDH13, CDH2, CDH24, CDH4, CDHR2, CDIN1, CDIP1, CDIPT, CDK11A, CDK11B, CDK13, CDK14, CDK17, CDK19, CDK20, CDK2AP1, CDK2AP2, CDK3, CDK5, CDK5RAP1, CDK5RAP3,
CDK8, CDK9, CDKL1, CDKL4, CDKN1A, CDKN1C, CDKN2A, CDKN2A-AS1, CDKN2AIP, CDKN2B, CDKN2B-AS1, CDKN2C, CDKN2D, CDKN3, CDNF, CDON, CDPF1, CDR2L, CDRT15P3, CDS2, CDV3, CDYL2, CEACAM1, CEACAM3, CEACAM5,
CEACAM6, CEACAM8, CEBPA, CEBPB, CEBPD, CEBPE, CEBPG, CEBPZ, CELF1, CELF5, CELSR1, CELSR3, CEMIP, CEMP1, CENATAC, CENPA, CENPB, CENPF, CENPL, CENPM, CENPN, CENPO, CENPP, CENPS, CENPS-CORT,
CENPV, CENPW, CEP104, CEP120, CEP126, CEP135, CEP152, CEP162, CEP164, CEP19, CEP192, CEP290, CEP350, CEP41, CEP44, CEP57, CEP57L1, CEP63, CEP70, CEP83, CEP85, CEP89, CEP95, CEPT1, CERCAM,
CERK, CERS1, CERS5, CERS6, CERT1, CES3, CES4A, CETN3, CETN4P, CFAP119, CFAP126, CFAP161, CFAP184, CFAP20, CFAP206, CFAP20DC, CFAP210, CFAP276, CFAP298, CFAP299, CFAP410, CFAP418, CFAP52, CFAP58, CFAP61,
CFAP68, CFAP69, CFAP73, CFAP77, CFAP90, CFAP97D1, CFD, CFDP1, CFL1, CFL1P1, CFLAR, CFLAR-AS1, CFTR, CGB1, CGB2, CGB7, CGGBP1, CGRRF1, CH25H, CHAC1, CHAC2, CHAF1A, CHAMP1, CHCHD10, CHCHD4,
CHCHD5, CHCHD6, CHCHD7, CHCT1, CHD1L, CHD2, CHD3, CHD4, CHD6, CHD7, CHD9, CHDH, CHEK1, CHEK2, CHERP, CHGB, CHKA, CHLSN, CHMP1B, CHMP2A, CHMP3, CHMP4A, CHMP5, CHMP6, CHN1,
CHP1, CHPF, CHPF2, CHPT1, CHRAC1, CHRM1, CHRNA1, CHRNA3, CHRNA5, CHRNA7, CHRNB4, CHRND, CHRNE, CHST11, CHST12, CHST13, CHST14, CHST15, CHST2, CHST7, CHSY1, CHSY3, CHTOP, CHUK, CIAO1,
CIART, CIB1, CIB2, CIDEB, CIDECP1, CILP, CIMIP2C, CIMIP5, CIMIP6, CINP, CIRBP, CIRBP-AS1, CIROZ, CIRSR, CISD2, CISD3, CISH, CITED2, CITED4, CIZ1, CKAP2, CKAP2L, CKAP4, CKB, CKLF,
CKLF-CMTM1, CKS1B, CKS2, CLASP2, CLCF1, CLCN2, CLCN3, CLDN1, CLDN11, CLDN12, CLDN2, CLDN23, CLDN3, CLDN4, CLDN6, CLDN9, CLDND1, CLDND2, CLEC11A, CLEC12B, CLEC14A, CLEC16A, CLGN, CLHC1, CLIC4,
CLIP1, CLIP3, CLK4, CLMB, CLN3, CLN5, CLNS1A, CLOCK, CLP1, CLPB, CLPP, CLPTM1L, CLSPN, CLSTN1, CLSTN2, CLSTN3, CLTA, CLTB, CLTC, CLU, CLUHP3, CLUL1, CLYBL, CMAHP, CMC2,
CMIP, CMKLR1, CMPK1, CMPK2, CMSS1, CMTM2, CMTM3, CMTM4, CMTM6, CMTM7, CMTM8, CMTR2, CNDP2, CNEP1R1, CNIH1, CNKSR3, CNN3, CNNM1, CNNM2, CNNM3, CNNM4, CNOT10, CNOT11, CNOT3, CNOT4,
CNOT6L, CNOT7, CNOT8, CNPPD1, CNPY1, CNPY2, CNPY4, CNRIP1, CNST, CNTD1, CNTFR, CNTN5, CNTNAP1, CNTROB, COA1, COA3, COA4, COA5, COBLL1, COCH, COG1, COG2, COG3, COG4, COG5,
COG6, COG8, COIL, COL11A1, COL12A1, COL13A1, COL14A1, COL16A1, COL1A1, COL1A2, COL20A1, COL21A1, COL23A1, COL25A1, COL26A1, COL27A1, COL4A1, COL4A2, COL5A1, COL5A2, COL6A1, COL6A2, COL6A3, COL6A4P1, COL8A1,
COL8A2, COL9A2, COLCA1, COLEC11, COLEC12, COLGALT1, COLGALT2, COMMD2, COMMD5, COMMD6, COMMD7, COMMD8, COMT, COMTD1, COPA, COPG2, COPRS, COPS2, COPS4, COPS5, COPS7B, COPS8, COPZ1, COPZ2, COQ10A,
COQ10B, COQ2, COQ5, COQ6, COQ8B, CORIN, CORO1C, CORO2A, CORO2B, CORO7, CORO7-PAM16, COTL1, COX11, COX14, COX15, COX16, COX18, COX20, COX4I1, COX5A, COX6A1, COX6C, COX7A2L, COX7B, COX8A,
COXFA4L3, CPAP, CPD, CPE, CPEB1, CPEB2, CPEB3, CPEB4, CPED1, CPLANE1, CPN2, CPNE1, CPNE2, CPNE3, CPNE4, CPNE5, CPNE7, CPNE8, CPOX, CPS1-IT1, CPSF1, CPSF2, CPSF3, CPSF6, CPSF7,
CPT1A, CPT1B, CPT1C, CPT2, CPXM1, CPZ, CRABP2, CRACR2A, CRADD, CRB2, CRBN, CRCP, CREB1, CREB3, CREB3L1, CREB3L2, CREB3L4, CREB5, CREBBP, CREBRF, CREBZF, CREG2, CRELD1, CREM, CRH,
CRHBP, CRIM1, CRIP1, CRIP3, CRIPT, CRISPLD1, CRK, CRKL, CRLF3, CRLS1, CRNDE, CRTAP, CRTC2, CRTC3, CRY1, CRY2, CRYBA2, CRYBB2P1, CRYBG1, CRYM, CRYZ, CRYZL1, CSAD, CSDE1, CSE1L,
CSF1, CSF1R, CSF3, CSGALNACT2, CSHL1, CSK, CSMD2, CSMD3, CSNK1A1, CSNK1D, CSNK1G1, CSNK1G2, CSNK1G3, CSNK2A2, CSPP1, CSRNP1, CSRNP2, CSRP1, CSRP2, CST9, CSTB, CSTF2, CSTF3, CT62, CTBP1,
CTBP1-DT, CTBP2, CTBS, CTC1, CTCF, CTDNEP1, CTDP1, CTDSP1, CTDSPL, CTDSPL2, CTF1, CTHRC1, CTIF, CTNNA1, CTNNA3, CTNNB1, CTNNBL1, CTNND1, CTNS, CTPS1, CTPS2, CTR9, CTRL, CTSA, CTSL,
CTSO, CTTNBP2, CTTNBP2NL, CTU1, CTXN1, CUEDC1, CUEDC2, CUL4A, CUL5, CUL7, CUTA, CUTC, CUX1, CWC27, CWF19L2, CXADR, CXCL12, CXCL2, CXCL3, CXCL5, CXCR4, CXorf38, CXorf58, CXXC1, CXXC5,
CYB561, CYB561A3, CYB561D1, CYB561D2, CYB5A, CYB5B, CYB5D1, CYB5D2, CYB5R1, CYB5R3, CYB5R4, CYBA, CYBC1, CYBRD1, CYC1, CYCS, CYFIP2, CYP11A1, CYP1B1, CYP20A1, CYP26A1, CYP26C1, CYP27B1, CYP2A6, CYP2U1,
CYP3A7, CYP46A1, CYP4V2, CYP51A1, CYP7B1, CYREN, CYS1, CYSTM1, CYTH2, CYTH3, CYTH4, CYTL1, D2HGDH, DAAM1, DAAM2, DAB1, DAB2, DAB2IP, DACT1, DACT3, DAD1, DAG1, DAGLA, DAGLB, DALRD3,
DAPK1, DAPK2, DAPK3, DARS2, DAZAP1, DAZAP2, DBF4, DBIL5P, DBNDD1, DBP, DBR1, DBT, DCAF11, DCAF12, DCAF13, DCAF15, DCAF17, DCAF5, DCAF6, DCAF7, DCAF8, DCBLD1, DCC, DCK, DCLK2,
DCLK3, DCLRE1A, DCLRE1B, DCLRE1C, DCP1A, DCP1B, DCP2, DCPH1, DCPS, DCTD, DCTN1, DCTN2, DCTN4, DCTN5, DCTN6, DCTPP1, DCUN1D4, DCXR, DDA1, DDAH1, DDAH2, DDB1, DDHD1, DDHD2, DDIAS,
DDIT3, DDIT4, DDOST, DDR2, DDX1, DDX10, DDX11, DDX18, DDX19A, DDX19B, DDX20, DDX21, DDX23, DDX27, DDX39B, DDX3X, DDX41, DDX42, DDX46, DDX47, DDX5, DDX50, DDX51, DDX52, DDX55,
DDX6, DDX60, DEAF1, DECR1, DECR2, DEDD, DEDD2, DEF6, DEF8, DEFB121, DEFB123, DEFB132, DEGS1, DEK, DEMA1, DENND1B, DENND1C, DENND2C, DENND3, DENND4B, DENND6B, DENR, DEPDC1B, DEPDC7, DEPP1,
DEPTOR, DERA, DERL1, DES, DESI2, DET1, DEXI, DFFB, DGAT1, DGAT2, DGCR6, DGCR6L, DGKA, DGKD, DGKE, DGKH, DHFR, DHFR2, DHODH, DHRS1, DHRS13, DHRS3, DHRS4, DHRS4-AS1, DHRS4L1,
DHRS7, DHRS7B, DHTKD1, DHX29, DHX34, DHX35, DHX38, DHX40, DHX8, DHX9, DIABLO, DIAPH1, DIAPH2, DIO3, DIP2A, DIP2B, DIPK2A, DIRAS2, DIRAS3, DIRC3, DIS3L, DISC1, DISP1, DISP2, DIXDC1,
DKC1, DKFZP434A062, DKK1, DKK2, DKK3, DKKL1, DLAT, DLC1, DLD, DLEC1, DLEU1, DLEU2, DLG3, DLG4, DLK2, DLL3, DLL4, DLST, DLX1, DLX2, DLX3, DMAC2, DMAC2L, DMAP1, DMC1,
DMKN, DMPK, DMRT2, DMRTA1, DMTF1, DMTN, DMXL1, DMXL2, DNAAF1, DNAAF2, DNAAF3, DNAAF9, DNAH10, DNAH3, DNAH6, DNAH7, DNAI1, DNAI7, DNAJA2, DNAJA3, DNAJB11, DNAJB12, DNAJB14, DNAJB2, DNAJB8-AS1,
DNAJB9, DNAJC1, DNAJC10, DNAJC11, DNAJC15, DNAJC16, DNAJC17, DNAJC21, DNAJC22, DNAJC25, DNAJC25-GNG10, DNAJC27, DNAJC27-AS1, DNAJC28, DNAJC30, DNAJC6, DNAJC7, DNAL1, DNALI1, DNASE1, DNER, DNLZ, DNM1, DNM1L, DNM2,
DNMBP, DNMT3A, DNMT3B, DNPEP, DNPH1, DRC12, DRC2, EMSY, EOLA2, EPCIP-AS1, EPOP, ESS2, FAAP100, FAAP20, FAAP24, FAM194C, FAM241A, FAM241B, FIMP1, FMC1, FYB2, GOLM2, GON7, GPAT4, GRK2,
GSDME, HDHD5, HDHD5-AS1, HOATZ, HPF1, HROB, IFT38, IL40, INAVA, INTS15, INTS6L, IRX2-DT, KCNJ5-AS1, KICS2, KNL1, KYAT1, LIAT1, LINC01621, LINC02210, LINC02716, LINC02870, LINC02872, LINC02875, LINC02908, LINC02913,
LINC03040, LINC03042, LTAP1, LY6S-AS1, MACIR, MAIP1, MAPDA, MCUB, MEIOC, MICOS13, MIR1915HG, MIR646HG, MISO1, MIX23, MOSMO, MRNIP, MTNAP1, MTRES1, MYG1, NCBP3, NICOL1, NKAPD1, NOCT, ODAD1, ODAD3,
ODAPH, ODR4, PAX6-AS1, PCOTH, PEX39, PGCKA1, PIERCE1, PJVK, PKD1L1-AS1, POLR1G, POPDC1, POPDC1-AS1, POU2AF3, PRMT2IP, PRXL2C, QNG1, RAB5IF, RBIS, REX1BD, RIGI, RLIG1, RMC1, RRM2, RTL10, RUSF1,
S1PR3, SAXO5, SGF29, SLC49A4, SLIRP-OT1, SMIM29, SNHG28, SPACDR, SPMIP4, SPRING1, STMP1, STUM, TEDC1, TEX55, TLE5, TMEM250, TMEM266, TMEM267, TMEM268, TRAPPC14, TRIR, TRMO, TSPOAP1, TWNK, UQCC4,
UQCC6, UTP25, VMA22, VPS35L, VSIR, WHRN, XTBD1, YJU2, YWHAH-AS1, ZFTA, ZFTRAF1, ZNF22-AS1

Set: CTCF_fibroblast of upper leg skin_hg19_2
